Disease: Leber congenital amaurosis 6
Species: Homo sapiens
Database: Rat Genome Database disease ontology annotations
Description: A Leber congenital amaurosis that is characterized by early photophobia, hypermetropia less than +7 diopters, and visual acuity in the range of 20/400 to count fingers and has material basis in mutation in the RPGRIP1 gene on chromosome 14q11.
Identifier: DOID:0110329
Synonyms: LCA6
Parent terms: is a autosomal recessive disease; is a Leber congenital amaurosis
Evidence codes: EXP inferred from experiment; IAGP association of genotype and phenotype; ISS sequence or structural similarity

Genes annotated directly (2):
- MKS1 (MKS transition zone complex subunit 1): IAGP from ClinVar PMID:17397051
- RPGRIP1 (RPGR interacting protein 1): EXP from CTD; IAGP from ClinVar; IAGP from OMIM; 11 more
